Leukemia_Erkeland06_199genes
Homo sapiens, GeneSigDB

Supplementary Table 3d. Genes present in VIS identified in the AKXD model and differentially expressed in the adult AML dataset.

Tissue: Leukemia
Study organism: Human
Platform: affy_U133A
Source paper: PMID 16423987, SuppTable3d1

Genes (73):
- PXN (paxillin)
- BCOR (BCL6 corepressor)
- BCL11A (BCL11 transcription factor A)
- ST13 (ST13 Hsp70 interacting protein)
- NFATC1 (nuclear factor of activated T cells 1)
- PTP4A3 (protein tyrosine phosphatase 4A3)
- HSP90B1 (heat shock protein 90 beta family member 1)
- SLC38A2 (solute carrier family 38 member 2)
- SWAP70 (switching B cell complex subunit SWAP70)
- KLF3 (KLF transcription factor 3)
- BMI1 (BMI1 proto-oncogene, polycomb ring finger)
- EPS15 (epidermal growth factor receptor pathway substrate 15)
- HCK (HCK proto-oncogene, Src family tyrosine kinase)
- MAPRE2 (microtubule associated protein RP/EB family member 2)
- LEF1 (lymphoid enhancer binding factor 1)
- IRAG2 (inositol 1,4,5-triphosphate receptor associated 2)
- MAPKBP1 (mitogen-activated protein kinase binding protein 1)
- MYC (MYC proto-oncogene, bHLH transcription factor)
- MECOM (MDS1 and EVI1 complex locus)
- USP3 (ubiquitin specific peptidase 3)
- MEF2C (myocyte enhancer factor 2C)
- C3AR1 (complement C3a receptor 1)
- MEF2D (myocyte enhancer factor 2D)
- FLI1 (Fli-1 proto-oncogene, ETS transcription factor)
- IFNGR2 (interferon gamma receptor 2)
- IL2RG (interleukin 2 receptor subunit gamma)
- MAP4K2 (mitogen-activated protein kinase kinase kinase kinase 2)
- IL6ST (interleukin 6 cytokine family signal transducer)
- SOX4 (SRY-box transcription factor 4)
- KLHL3 (kelch like family member 3)
- GNA12 (G protein subunit alpha 12)
- PRDM1 (PR/SET domain 1)
- CAPG (capping actin protein, gelsolin like)
- PIM1 (Pim-1 proto-oncogene, serine/threonine kinase)
- HRAS (HRas proto-oncogene, GTPase)
- CEBPB (CCAAT enhancer binding protein beta)
- BACH2 (BACH transcriptional regulator 2)
- RASGRP1 (RAS guanyl releasing protein 1)
- PKIG (cAMP-dependent protein kinase inhibitor gamma)
- IL4R (interleukin 4 receptor)
- STAT5B (signal transducer and activator of transcription 5B)
- IFI30 (IFI30 lysosomal thiol reductase)
- NOTCH2 (notch receptor 2)
- MEIS1 (Meis homeobox 1)
- IRS2 (insulin receptor substrate 2)
- LMO2 (LIM domain only 2)
- PARVB (parvin beta)
- ZFP36 (ZFP36 zinc finger CCCH-type)
- NF1 (neurofibromin 1)
- ETS1 (ETS proto-oncogene 1, transcription factor)
- BTG2 (BTG anti-proliferation factor 2)
- MYB (MYB proto-oncogene, transcription factor)
- PAX5 (paired box 5)
- HOXA7 (homeobox A7)
- IL17RB (interleukin 17 receptor B)
- CCND3 (cyclin D3)
- HES1 (hes family bHLH transcription factor 1)
- GFI1 (growth factor independent 1 transcriptional repressor)
- RP1-170O19.21
- HMGA1 (high mobility group AT-hook 1)
- ZEB2 (zinc finger E-box binding homeobox 2)
- KIT (KIT proto-oncogene, receptor tyrosine kinase)
- FOS (Fos proto-oncogene, AP-1 transcription factor subunit)
- CORO1A (coronin 1A)
- PTPRE (protein tyrosine phosphatase receptor type E)
- NOTCH1 (notch receptor 1)
- SNAI1 (snail family transcriptional repressor 1)
- E2F2 (E2F transcription factor 2)
- STAT5A (signal transducer and activator of transcription 5A)
- CRIP2 (cysteine rich protein 2)
- NFKB2 (nuclear factor kappa B subunit 2)
- CCND2 (cyclin D2)
- HHEX (hematopoietically expressed homeobox)
